# regulation of receptor binding

Organism: Homo sapiens
Source: Harmonizome dataset GO Biological Process Annotations 2015
Set type: biological process

Any process that modulates the frequency, rate or extent of a protein or other molecule binding to a receptor. (Gene Ontology, GO_1900120)

Genes (15):
ADAM15, ADIPOQ, ANXA2, CRTAC1, GREM2, IL10, LEF1, MMP9, NKX3-1, NOG, NRP1, PLCL1, PLCL2, PTPRF, RUVBL2

Link: http://amigo.geneontology.org/amigo/term/GO:1900120
